Organism: Schizosaccharomyces pombe
Source: PomBase single-locus phenotype annotations

Genes whose perturbation gives this phenotype (2):
- mid1 (anillin-related medial ring protein Mid1): mid1delta (deletion, microscopy) PMID:36749320
- pom1 (DYRK family cell polarity protein kinase Pom1): pom1delta (deletion, microscopy) PMID:32101481

Phenotype: septum mislocalized to cell tip
A physical cellular phenotype observed in the vegetative growth phase of the life cycle in which a cell has a septum with both ends at the cell tip(s). The normal location is at the midpoint of the long axis of the cell.
Identifier: FYPO:0007393
Synonyms: septum mislocalized to cell tip during vegetative growth; tip septation
Parent terms: is a mislocalized, misoriented septum
